microRNA set: CTD-2050E21.2
Species: Homo sapiens
Database: miEAA, NPInter mature

microRNAs (2):
hsa-miR-409-5p, hsa-miR-532-3p
